Gene list: hsa-miR-4704-3p
Species: Homo sapiens
Database: Harmonizome dataset TargetScan Predicted Nonconserved microRNA Targets
Link: http://www.targetscan.org/cgi-bin/targetscan/vert_70/targetscan.cgi?mirg=hsa-miR-4704-3p
Set type: microRNA
Association: target gene-microRNA associations predicted using nonconserved miRNA seed sequences
Measurement: association by computational motif search

Genes (387):
CDH23, KLF2, INPP5F, TMUB2, NUP153, AGTPBP1, GABRP, SLC30A5, LPAR6, TAF12, NPY1R, TJP1, KRTCAP3, PFKM, CTCFL, BPGM, ST3GAL2, ARAP2, CCN4, MT1E, AGGF1, RBP1, PAGE4, FGF5, GLT8D2,
IFNB1, SLITRK2, CFAP61, ARMCX1, ZNF347, NRG4, RUFY3, TMEM135, ABCC4, DDX60, VIPAS39, ZMPSTE24, DENND6A, SLC60A2, TNIK, GTF2H1, BEST2, MMP10, ASXL2, PWP1, PCDH9, ASMTL, SMIM43, STAT4, PTAFR,
FEN1, FAM9C, CCDC25, SRSF9, TRIM55, YPEL2, ZC3HAV1, DELE1, ZNF397, CNR1, TM4SF4, ZNF655, SCP2, RPL13, RBM12B, UQCC1, GEMIN8, MAPKAPK2, STEAP2, RNF141, TDRD3, SLC61A1, SPDYE3, CTDSP1, ZFP36L2,
ADO, ATG4A, IL17RD, PPEF1, ACADS, NXF3, VANGL1, TMTC1, TCF19, FAM117B, MROH1, LINC02693, IQCK, MMS22L, BAP1, FBXO40, MXRA5, MSMO1, LRRC3, PHTF2, ZNF350, RNF213, SAMD8, SYCE1, ZNF529,
FAIM2, RASSF8, RASSF4, EVI2A, AFF4, MLPH, MUC4, SH3RF1, RGSL1, CEP78, TIMM9, ATG7, PIWIL3, LARP6, MACC1, SPDYE1, ALKBH8, P4HA2, LARGE1, MYO3A, TADA3, BYSL, SWT1, GFOD1, SPDYE5,
SPDYE6, CPD, PHAF1, ALS2, ELF5, PALS2, STEAP4, MGAT4A, TANGO6, ZNF621, MADD, PGM3, GRAMD2B, CLDN16, BCLAF1, RRS1, PDE4B, OTX2, LRRC73, NFKBIA, MBD3, ECHDC3, NUFIP2, WDCP, MUL1,
CLEC4G, PNMA8A, SLC43A2, RXRA, CCT5, ARL6IP1, KALRN, LOC100507462, ATRN, NETO1, HMGCR, RPL37, BBS5, LCORL, NALF1, TIPARP, ERN1, WBP1L, DCBLD2, RPP30, ANP32E, INKA2, MED31, CDPF1, TICRR,
ZFP42, ERO1B, MKNK1, AOC3, AARD, PCDH12, PSMA5, ANKRD50, ATRX, ELAC1, SNIP1, RB1, VAMP4, EML1, PPP2R3A, FAM50B, PPP1R1C, DNAJB12, PCBD1, APC, RAB1A, CELF4, ADAMTSL4, PARPBP, TNFSF8,
OBSCN, RABGEF1, LRIF1, ARB2A, TOPBP1, CCDC71L, MRPL35, SEC14L2, NRG1, APLP2, KCNJ5-AS1, PLG, NIPSNAP2, UBE2N, PAPPA2, GATA4, MAK16, BCLAF3, C1orf52, NRIP3, SLC10A1, PLA2G12A, GYG2, NSUN7, ZXDA,
LONRF1, DDX54, NOLC1, STRN, ORMDL1, CCDC34, IPO7, DHX33, MMP3, SMDT1, C5orf34, ACTR8, ACTR6, NID2, SART1, NAALADL1, NAIF1, DBF4, VGLL3, USP19, GDPD4, MIS12, GPHA2, NRCAM, PCDH11Y,
EDN3, SRSF10, SLC30A1, FRMD7, RABL6, KY, RBMX, CENPC, VPS13C, SPATS1, PDCD2, NTSR1, BCAS2, MANEAL, IFNG, USB1, CEACAM6, SMLR1, INPP5K, ZPLD1, ZNF781, ZNF502, STRBP, SPOCK2, PARP9,
PRXL2A, MGAM, MTCL3, ZNF627, NPHS2, CDH3, FBXL2, KIFC2, TM9SF2, SLC16A4, SGIP1, KLHL21, CARD6, CLEC2B, KIAA0408, C2orf80, DDAH1, H3-5, ATF1, METTL6, TPBG, PNN, RAD21, MTHFR, RNF144B,
OLA1, MIB1, NEIL2, PPIL4, ENKUR, CDKL4, CNOT7, CCDC121, EAF1, DMRT3, RTL8B, CEP120, GPR78, TRMT2B, PRUNE1, ETNK1, SETDB2, WTAP, TCHP, MEIOC, ACO2, SNX33, CLTB, KLRG1, PGAP4,
SKP1, SNTB2, PNRC1, NAGA, CFAP206, OR4N4, TXLNG, HEXIM1, BFAR, SLFNL1, MMP7, ERAP2, SLC35G3, RAB10, GOLGA6L6, SKAP1, SP100, KCNJ9, ZNF605, OSBPL2, RNF8, WIPF1, TMEM200A, RCC1, ARL5B,
TMEM183A, MC2R, MLKL, DBF4B, FBXO45, SLC6A2, GFER, RBM45, HHLA1, GOLGA6L1, SLC22A3, PRX, ZNF100, SLC17A7, MAD2L1BP, ZBTB11, SLC18A1, UBE2W, ASCC1, IL18R1, SERPINA1, ISCA1, SRP9, SAYSD1, YWHAQ,
SLC6A15, LMAN2L, MESD, F8, GNAT1, ZNHIT2, ANKS4B, RPL22, FRK, OSTF1, MCRIP1, PSMD5
